# gamma-lobe

Organism: Drosophila melanogaster
Source: FlyBase phenotype annotations (phenotypic class, or the anatomical structure affected)

Genes whose perturbation gives this phenotype (4):
- babo (baboon): babo<4> (somatic clone) PMID:12581521; babo<52> (somatic clone) PMID:12581521; babo<9> (somatic clone) PMID:12581521
- Smox (Smad on X): Smox<MB388> (somatic clone) PMID:12581521
- usp (ultraspiracle): usp<5> (somatic clone) PMID:11163268; usp<3> (somatic clone) PMID:11163268
- Fmr1 (Fragile X messenger ribonucleoprotein 1): Fmr1<Δ50M> (somatic clone) PMID:15498496; Fmr1<3> (somatic clone) PMID:15498496
